Organism: Homo sapiens
Source: Gene Ontology annotations
Aspect: molecular function
Evidence codes: IDA direct assay

Genes annotated directly (2):
- WRN (WRN RecQ like helicase): enables, IDA (occurs in chromosome, telomeric region; has input 8-hydroxy-2'-deoxyguanosine) PMID:19734539
- BLM (BLM RecQ like helicase): enables, IDA PMID:19734539

Shown not to apply (1):
- POT1 (protection of telomeres 1): enables, IDA PMID:19734539

GO term: telomeric G-quadruplex DNA binding
Binding to telomeric G-quadruplex DNA structures, in which groups of four guanines adopt a flat, cyclic Hoogsteen hydrogen-bonding arrangement known as a guanine tetrad. The stacking of guanine tetrads results in G-quadruplex DNA structures in telomeres.
Identifier: GO:0061849
Parent terms: is a telomeric repeat DNA binding; is a G-quadruplex DNA binding
